Disease: Mucinous Cystadenoma
Species: Homo sapiens
Database: Rat Genome Database disease ontology annotations
Description: A multilocular tumor with mucin secreting epithelium. They are most often found in the ovary, but are also found in the pancreas, appendix, and rarely, retroperitoneal and in the urinary bladder. They are considered to have low-grade malignant potential.
Identifier: DOID:9000558
Synonyms: Mucinous Cystadenomas
Parent terms: is a cystadenoma
Evidence codes: IEP expression pattern

Genes annotated directly (1):
- DAXX (death domain associated protein): IEP PMID:23539629
